# lipoprotein localization

Organism: Homo sapiens
Source: Harmonizome dataset GO Biological Process Annotations
Set type: biological process
Association: gene-biological process associations from curated gene annotations
Measurement: association by literature curation

Any process in which a lipoprotein is transported to, or maintained in, a specific location. (Gene Ontology, GO_0044872)

Genes (12):
- APOB (apolipoprotein B)
- APOBEC1 (apolipoprotein B mRNA editing enzyme catalytic subunit 1)
- APOC3 (apolipoprotein C3)
- CD36 (CD36 molecule (CD36 blood group))
- CUBN (cubilin)
- LRP1 (LDL receptor related protein 1)
- MSR1 (macrophage scavenger receptor 1)
- PPARG (peroxisome proliferator activated receptor gamma)
- PRKCB (protein kinase C beta)
- UNC119 (unc-119 lipid binding chaperone)
- UNC119B (unc-119 lipid binding chaperone B)
- ZDHHC17 (zDHHC palmitoyltransferase 17)

Link: http://amigo.geneontology.org/amigo/term/GO:0044872
